# LIMD1

Organism: Homo sapiens
Source: miEAA, NPInter mature

microRNAs (14):
- hsa-miR-3173-3p
- hsa-miR-186-3p
- hsa-miR-23b-3p
- hsa-miR-224-3p
- hsa-miR-541-3p
- hsa-miR-567
- hsa-miR-629-3p
- hsa-miR-3179
- hsa-miR-4307
- hsa-miR-508-3p
- hsa-miR-22-3p
- hsa-miR-150-3p
- hsa-miR-455-3p
- hsa-miR-1200
